GO term: D-ribose metabolic process
Species: Dictyostelium discoideum
Database: Gene Ontology annotations
Description: The chemical reactions and pathways involving D-ribose (ribo-pentose). As beta-D-ribofuranose, D-ribose forms the glycose group of all ribonucleosides, ribonucleotides and ribonucleic acids, and also of ribose phosphates, various glycosides, some coenzymes and some forms of vitamin B12.
Identifier: GO:0006014
Synonyms: D-ribose metabolism
Parent terms: is a pentose metabolic process
Child terms with annotated genes: D-ribose catabolic process (1)
Aspect: biological process
Evidence codes: IBA biological aspect of ancestor; IEA electronic annotation

Genes annotated directly (2):
- rbsk (ATP:D-ribose 5-phosphotransferase): involved in, IEA
- rpiA (ribose-5-phosphate isomerase): involved in, IBA
